lipoate biosynthesis and incorporation I
Saccharomyces cerevisiae, YeastCyc, ConsensusPathDB

Genes (3):
LIP2, LIP5, ISU1
